# integrin alphav-beta6 complex

Organism: Canis lupus familiaris
Source: Gene Ontology annotations
Aspect: cellular component
Evidence codes: IBA biological aspect of ancestor; IEA electronic annotation

An integrin complex that comprises one alphav subunit and one beta6 subunit.

Genes annotated directly (2):
- ITGAV (integrin subunit alpha V): part of, IEA
- ITGB6 (integrin subunit beta 6): part of, IBA; IEA

Identifier: GO:0034685
Synonyms: alphav-beta6 integrin complex
Parent terms: is a integrin complex
